Organism: Mus musculus (genes given as human orthologs)
Source: Harmonizome dataset MPO Gene-Phenotype Associations
Set type: phenotype
Association: gene-phenotype associations from phenotyping studies of knockout mice
Measurement: association by various assays depending on phenotype

Genes (19):
- VAV3 (vav guanine nucleotide exchange factor 3)
- NPAS2 (neuronal PAS domain protein 2)
- BRAF (B-Raf proto-oncogene, serine/threonine kinase)
- EGLN3 (egl-9 family hypoxia inducible factor 3)
- NR3C1 (nuclear receptor subfamily 3 group C member 1)
- SLC6A2 (solute carrier family 6 member 2)
- VAV2 (vav guanine nucleotide exchange factor 2)
- CHGA (chromogranin A)
- CRH (corticotropin releasing hormone)
- BMAL1 (basic helix-loop-helix ARNT like 1)
- LY6E (lymphocyte antigen 6 family member E)
- FFAR3 (free fatty acid receptor 3)
- RNLS (renalase, FAD dependent amine oxidase)
- HTR1A (5-hydroxytryptamine receptor 1A)
- PDC (phosducin)
- DBH (dopamine beta-hydroxylase)
- KL (klotho)
- SPR (sepiapterin reductase)
- EPAS1 (endothelial PAS domain protein 1)

Gene list: abnormal circulating noradrenaline level
aberrant blood amount of the hormone secreted by the adrenal medulla and acts as a neurotransmitter in the sympathetic peripheral nervous system and in some tracts of the CNS; noradrenaline is the demethylated biosynthetic precursor of epinephrine (Mammalian Phenotype Ontology, MP_0005663)
Link: http://www.informatics.jax.org/searches/Phat.cgi?id=MP:0005663
